Organism: Homo sapiens
Source: Enrichr library Azimuth Cell Types 2021
Set type: marker genes of a cell type
Resource: https://azimuth.hubmapconsortium.org/

Genes (10):
- CLEC10A (C-type lectin domain containing 10A)
- CSF2RA (colony stimulating factor 2 receptor subunit alpha)
- FCGR2B (Fc gamma receptor IIb)
- FPR3 (formyl peptide receptor 3)
- GPR183 (G protein-coupled receptor 183)
- HLA-DMB (major histocompatibility complex, class II, DM beta)
- HLA-DPB1 (major histocompatibility complex, class II, DP beta 1)
- HLA-DQA1 (major histocompatibility complex, class II, DQ alpha 1)
- MS4A6A (membrane spanning 4-domains A6A)
- RGS1 (regulator of G protein signaling 1)

Gene set: Dendritic CL0000451
